microRNA set: Regulation of autophagy
Species: Homo sapiens
Database: miEAA, miRPathDB KEGG mature

microRNAs (2):
hsa-miR-34a-5p, hsa-miR-4772-5p
